# Human bocavirus VP1 (gene: VP1)

Organism: Homo sapiens
Source: Enrichr library Virus-Host PPI P-HIPSTer 2020
Set type: human proteins that interact, or are predicted to interact, with a virus or viral protein
Resource: http://phipster.org/

Genes (18):
- AP2A1 (adaptor related protein complex 2 subunit alpha 1)
- ATM (ATM serine/threonine kinase)
- B2M (beta-2-microglobulin)
- BRCA1 (BRCA1 DNA repair associated)
- CD8A (CD8 subunit alpha)
- CTNNB1 (catenin beta 1)
- GRB2 (growth factor receptor bound protein 2)
- NPM1 (nucleophosmin 1)
- SFN (stratifin)
- SRC (SRC proto-oncogene, non-receptor tyrosine kinase)
- STAT1 (signal transducer and activator of transcription 1)
- STAT3 (signal transducer and activator of transcription 3)
- YWHAB (tyrosine 3-monooxygenase/tryptophan 5-monooxygenase activation protein beta)
- YWHAE (tyrosine 3-monooxygenase/tryptophan 5-monooxygenase activation protein epsilon)
- YWHAG (tyrosine 3-monooxygenase/tryptophan 5-monooxygenase activation protein gamma)
- YWHAH (tyrosine 3-monooxygenase/tryptophan 5-monooxygenase activation protein eta)
- YWHAQ (tyrosine 3-monooxygenase/tryptophan 5-monooxygenase activation protein theta)
- YWHAZ (tyrosine 3-monooxygenase/tryptophan 5-monooxygenase activation protein zeta)
